CSK (C-terminal Src kinase)
Homo sapiens, KEA3, STRING.bind library

Content: physical partners from STRING

Interacting proteins (145):
- TLN1 (talin 1)
- TRIM24 (tripartite motif containing 24)
- AFAP1L2 (actin filament associated protein 1 like 2)
- YWHAQ (tyrosine 3-monooxygenase/tryptophan 5-monooxygenase activation protein theta)
- WDTC1 (WD and tetratricopeptide repeats 1)
- LRIT1 (leucine rich repeat, Ig-like and transmembrane domains 1)
- FN1 (fibronectin 1)
- TNS2 (tensin 2)
- F11R (F11 receptor)
- PDCD1LG2 (programmed cell death 1 ligand 2)
- MARK3 (microtubule affinity regulating kinase 3)
- SGK3 (serum/glucocorticoid regulated kinase family member 3)
- SHC3 (SHC adaptor protein 3)
- MAP2K5 (mitogen-activated protein kinase kinase 5)
- MAPK3 (mitogen-activated protein kinase 3)
- CRKL (CRK like proto-oncogene, adaptor protein)
- LNX1 (ligand of numb-protein X 1)
- DIAPH3 (diaphanous related formin 3)
- ITGB6 (integrin subunit beta 6)
- ITGA2B (integrin subunit alpha 2b)
- BCL2L11 (BCL2 like 11)
- APBB1IP (amyloid beta precursor protein binding family B member 1 interacting protein)
- CBL (Cbl proto-oncogene)
- INPPL1 (inositol polyphosphate phosphatase like 1)
- SHC1 (SHC adaptor protein 1)
- ACTN2 (actinin alpha 2)
- PTK2 (protein tyrosine kinase 2)
- SND1 (staphylococcal nuclease and tudor domain containing 1)
- RRAS2 (RAS related 2)
- LCP2 (lymphocyte cytosolic protein 2)
- LMNA (lamin A/C)
- PAG1 (phosphoprotein membrane anchor with glycosphingolipid microdomains 1)
- YWHAB (tyrosine 3-monooxygenase/tryptophan 5-monooxygenase activation protein beta)
- IL2RG (interleukin 2 receptor subunit gamma)
- FGG (fibrinogen gamma chain)
- DLG2 (discs large MAGUK scaffold protein 2)
- TNS1 (tensin 1)
- BRAF (B-Raf proto-oncogene, serine/threonine kinase)
- NOLC1 (nucleolar and coiled-body phosphoprotein 1)
- VAV2 (vav guanine nucleotide exchange factor 2)
- YWHAG (tyrosine 3-monooxygenase/tryptophan 5-monooxygenase activation protein gamma)
- PTPRQ (protein tyrosine phosphatase receptor type Q)
- CASK (calcium/calmodulin dependent serine protein kinase)
- LCK (LCK proto-oncogene, Src family tyrosine kinase)
- AKAP9 (A-kinase anchoring protein 9)
- CAPN1 (calpain 1)
- BIRC6 (baculoviral IAP repeat containing 6)
- CD4 (CD4 molecule)
- ZC3HAV1 (zinc finger CCCH-type containing, antiviral 1)
- VAV3 (vav guanine nucleotide exchange factor 3)
- SHC4 (SHC adaptor protein 4)
- MAGI3 (membrane associated guanylate kinase, WW and PDZ domain containing 3)
- MAP2K1 (mitogen-activated protein kinase kinase 1)
- ITGA1 (integrin subunit alpha 1)
- WASL (WASP like actin nucleation promoting factor)
- MAPK1 (mitogen-activated protein kinase 1)
- GRAP (GRB2 related adaptor protein)
- PTPN18 (protein tyrosine phosphatase non-receptor type 18)
- S100A8 (S100 calcium binding protein A8)
- YWHAE (tyrosine 3-monooxygenase/tryptophan 5-monooxygenase activation protein epsilon)
- ARAF (A-Raf proto-oncogene, serine/threonine kinase)
- PATJ (PATJ crumbs cell polarity complex component)
- ACTN3 (actinin alpha 3)
- YWHAZ (tyrosine 3-monooxygenase/tryptophan 5-monooxygenase activation protein zeta)
- UBASH3B (ubiquitin associated and SH3 domain containing B)
- FGB (fibrinogen beta chain)
- FAM131B (family with sequence similarity 131 member B)
- KSR1 (kinase suppressor of ras 1)
- PXN (paxillin)
- SRC (SRC proto-oncogene, non-receptor tyrosine kinase)
- LAIR1 (leukocyte associated immunoglobulin like receptor 1)
- CLCN6 (Cl-/H+ antiporter 6)
- VCL (vinculin)
- DOK3 (docking protein 3)
- ACTN4 (actinin alpha 4)
- TENT4A (terminal nucleotidyltransferase 4A)
- WAS (WASP actin nucleation promoting factor)
- DIAPH2 (diaphanous related formin 2)
- HRAS (HRas proto-oncogene, GTPase)
- ATG7 (autophagy related 7)
- PDZD2 (PDZ domain containing 2)
- DLG5 (discs large MAGUK scaffold protein 5)
- TRAP1 (TNF receptor associated protein 1)
- AGK (acylglycerol kinase)
- SDK2 (sidekick cell adhesion molecule 2)
- RAF1 (Raf-1 proto-oncogene, serine/threonine kinase)
- SHC2 (SHC adaptor protein 2)
- RAP1B (RAP1B, member of RAS oncogene family)
- A1BG-AS1 (A1BG antisense RNA 1)
- VWF (von Willebrand factor)
- CRK (CRK proto-oncogene, adaptor protein)
- KIAA1549 (KIAA1549)
- PLCG2 (phospholipase C gamma 2)
- CD5 (CD5 molecule)
- AP3B1 (adaptor related protein complex 3 subunit beta 1)
- IGDCC3 (immunoglobulin superfamily DCC subclass member 3)
- HSP90AB1 (heat shock protein 90 alpha family class B member 1)
- KRAS (KRas proto-oncogene, GTPase)
- ITGB1 (integrin subunit beta 1)
- PLCG1 (phospholipase C gamma 1)
- GRID2IP (Grid2 interacting protein)
- AGTRAP (angiotensin II receptor associated protein)
- RASA1 (RAS p21 protein activator 1)
- GRAPL (GRB2 related adaptor protein like)
- GRB2 (growth factor receptor bound protein 2)
- PTPN6 (protein tyrosine phosphatase non-receptor type 6)
- NCK2 (NCK adaptor protein 2)
- LRIT3 (leucine rich repeat, Ig-like and transmembrane domains 3)
- CD274 (CD274 molecule)
- LRRK1 (leucine rich repeat kinase 1)
- ACTN1 (actinin alpha 1)
- RAP1A (RAP1A, member of RAS oncogene family)
- FGA (fibrinogen alpha chain)
- CBLB (Cbl proto-oncogene B)
- YWHAH (tyrosine 3-monooxygenase/tryptophan 5-monooxygenase activation protein eta)
- PDCD1 (programmed cell death 1)
- TRAK1 (trafficking kinesin protein 1)
- AGGF1 (angiogenic factor with G-patch and FHA domains 1)
- NRAS (NRAS proto-oncogene, GTPase)
- ESRP1 (epithelial splicing regulatory protein 1)
- FYN (FYN proto-oncogene, Src family tyrosine kinase)
- YES1 (YES proto-oncogene 1, Src family tyrosine kinase)
- BCAR1 (BCAR1 scaffold protein, Cas family member)
- FRK (fyn related Src family tyrosine kinase)
- SRCIN1 (SRC kinase signaling inhibitor 1)
- PAPSS1 (3'-phosphoadenosine 5'-phosphosulfate synthase 1)
- MAP2K2 (mitogen-activated protein kinase kinase 2)
- QKI (QKI, KH domain containing RNA binding)
- ZYX (zyxin)
- PTPN22 (protein tyrosine phosphatase non-receptor type 22)
- PTPN11 (protein tyrosine phosphatase non-receptor type 11)
- ITGB2 (integrin subunit beta 2)
- KDM7A (lysine demethylase 7A)
- CBLC (Cbl proto-oncogene C)
- FAM114A2 (family with sequence similarity 114 member A2)
- ITGB7 (integrin subunit beta 7)
- MPRIP (myosin phosphatase Rho interacting protein)
- HSP90AA1 (heat shock protein 90 alpha family class A member 1)
- ACTA1 (actin alpha 1, skeletal muscle)
- FXR1 (FMR1 autosomal homolog 1)
- GRAP2 (GRB2 related adaptor protein 2)
- DIAPH1 (diaphanous related formin 1)
- PTPN12 (protein tyrosine phosphatase non-receptor type 12)
- VAV1 (vav guanine nucleotide exchange factor 1)
- ITGB3 (integrin subunit beta 3)
